Set: EWS502
Species: Homo sapiens
Database: Harmonizome dataset CCLE Cell Line Gene Expression Profiles
Description: cell line derived from bone (Cancer Cell Line Encyclopedia)
Set type: cell line
Association: gene-cell line associations by differential expression of gene across cell lines
Measurement: gene expression by microarray

High expression (776):
GCGR, CACNA1I, RHBDD3, LOC100506870, PGLYRP2, E4F1, DYNLL1, UBE2G2, EXOSC4, C19orf81, DOHH, ALG6, PPP1R8, THOC6, RNPS1, FATE1, DUSP19, MRO, NUDT10, HOXD13, LOC284600, UBE3D, MRPL55, FAM168B, FCGRT,
NUDC, PITHD1, WDR5, PUS1, PIAS4, WWOX, ZMYND19, REXO4, POU3F2, MED22, GTPBP6, CCT7, PIWIL2, TGIF2, CCK, PTPN5, CHD3, SYCP1, NKX6-1, LOXHD1, LOC401463, GNA14, LOC100506331, SLITRK3, CLUL1,
BHLHE22, DIRC3, TRAV5, CRYBB2P1, SLC30A3, MEIOB, ARL16, BAHD1, HTT, MRPS34, PNRC2, MMP11, NKX3-2, CCT3, SKI, CCDC137, KCNN1, SCNN1G, SPART, PINX1, MRPL51, CRYGS, NUDT11, HTR5A, ACAA2,
ABHD6, ZNF500, AGER, SPATC1, LOC100287896, THAP3, TMEM70, VPS37D, NKX2-2, CSNK1G2, UBFD1, DNMT3A, THRAP3, STUM, C19orf25, MAB21L3, TEDC2, ZNF696, TMED8, HCG11, FBXO45, PPY2P, GSTM4, ASAP1-IT1, GRM2,
NLRP4, SSPOP, GPR25, ERCC3, C1orf35, DGUOK, RAX, ISM2, ZSCAN2, DHX37, CCKAR, ADGB, PSKH1, PSMC3, NR0B1, LUC7L, PATE2, AMER2, MTOR, VMO1, KRT25, HS3ST4, XG, PACRGL, ZNF84,
ARMC1, KDM1A, KCNAB3, UNKL, DHX9, FXR2, KIFC3, LINC00421, GIPR, TAF12, ATAD3B, ZKSCAN2, RRP9, OTUD3, LOC255654, CEP19, SRSF9, UBE2J2, EWSAT1, CDH23, GYG2, POU3F1, FLAD1, EXOSC2, ADRB3,
PAX7, CRYGD, GNB1L, ATXN7L3B, DHODH, SPART-AS1, HOXB13, MRPL28, HOXD11, XGY2, E2F5, BMP10, RARRES2, NUP35, PDS5B, SYNDIG1L, USP37, POLR3D, CHAT, CYYR1, DPYSL5, PAX3, RBM11, KASH5, TRAV6,
ZNF605, GZMM, UBE2I, PHOSPHO1, LOC653160, TMEM132B, TCP10L, PPIL6, SFPQ, ZNF678, TAFA2, PPP2R2A, ZIC3, FLYWCH2, NEUROD6, LOC100507506, KDM6B, GET1, TIGD5, SLC16A11, EIF2B5, RBPJL, UCK1, RBM27, CNIH2,
NUDT1, ANKRD11, CERS1, B3GALT6, NELL2, PRSS35, GPSM1, OBI1, ZNF837, FAM181B, KCNE3, PPAT, OTX2-AS1, LIPI, ADGRA1, PHGDH, LRRC45, PRR14L, PRR35, AMPD2, IWS1, AMELX, AMBN, TMEM11, NEURL4,
FAM53A, JAKMIP2, MDFI, TSSK6, CHAF1A, FANCC, XXYLT1, MYOM1, LINC02878, SLC35E2A, BCL11B, MN1, LDB2, KHK, ZBTB40, CSDE1, ZNF775, OTX2, POU6F1, THRA, LRRC47, OLFML3, RNF182, CLCA1, SDS,
RBM14, CYP4F22, ZDHHC17, FAM120C, COA6, CACNG8, PARP11, CYP27C1, NEU2, ZNF414, LRRC3, SNRPD3, KDSR, CCDC142, BHLHE23, PRAC1, LYZL6, POLR2A, SAP30, PCGF3, CATSPERD, RPL39L, SOX11, OR10H2, PWP2,
MMAB, KDM4A, SSNA1, OMP, TRMT9B, TMEM160, C1orf174, TBC1D9, TIMM44, GADD45GIP1, H4C7, ACTN2, PRND, CLASP1, ACP1, HOXD9, SLX9, AKIRIN1, P2RX3, LINC00482, TAAR5, FDPS, DNAJB8, SV2B, PLEKHA8P1,
EFCAB7, MYOM2, LOC100505635, GALNTL5, PSMB5, HOXD10, APOA4, MAP2K5, ARPC5L, SNRPC, MYO10, PFDN2, DRD4, TRIM25, R3HDM1, CLCN6, TPT1-AS1, TOMM22, LSG1, TARDBP, CARHSP1, FAT4, RBM10, MRPS7, FIGLA,
BANP, ARRDC1-AS1, PDCD5, CYRIA, FNDC8, IFT38, SYNPR, CCDC77, SNORA64, ACRV1, MAFB, NPY5R, PCDH17, FXR1, VSTM2L, CDK9, ZBTB17, C20orf181, SNRPF, ANKRD45, CCNP, CHRNB2, PENK, PCP2, GPS1,
SALL2, BCAN, PTGER3, MRPS5, RFXAP, PDE9A, GRID2, TRAPPC5, RBBP5, HDHD5-AS1, EGFLAM, ASPDH, ARX, PEBP1, SFRP2, PTGES3, KAAG1, DDX54, HUWE1, GDF11, TAFA5, RANBP1, STARD7, MRTO4, ORMDL1,
SURF2, CHERP, NACC1, PSMD14, CFAP100, LOC93622, HOXD12, RAD54B, C9orf57, TNPO2, RNF175, NOP56, SOX6, DNAAF10, ABHD16B, KCNA2, NINL, ILKAP, ZNF135, CYMP, MIRLET7BHG, VAX2, CLEC4F, PICK1, LIN9,
RIDA, NOL10, SAG, GPATCH3, BRWD3, ZNF76, GPT, STK32B, RNF151, CEMP1, USF1, ASGR1, GPR162, TRMU, MEX3A, TENM1, EMCN, PRAC2, BRF2, NME4, TGS1, LOC339593, ZMYM3, SCRT1, HOTAIR,
RPL30, TARBP2, PPP1R1A, VANGL2, EXO5, NTMT1, HAUS1, DIPK1B, RPA2, NMRK2, NUFIP1, DLG2, SLC25A30, PLPPR3, TRAF3, CTRL, DFFB, LBH, POLR2B, CER1, BPHL, SRD5A3, PCDHA9, HIPK4, ATP11C,
TMUB1, SMAD9, LOC91450, GAMT, LOC145474, POP1, RCC2, ZNF764, SRP14, RRS1, AKAP7, POU5F1P4, RBIS, GPR137B, NIFK, PRRC2A, BBS4, SPATA31E1, ASF1A, C8orf33, SIAH3, CCL24, ZNF428, PQBP1, C19orf73,
SH3GL1P2, TRAV34, RPL13A, LONRF1, EXOSC7, L3MBTL3, INCENP, MVB12B, LRRC27, ATP1A1, AHSG, GJD3, SVBP, TONSL, POLR2F, ZNF554, PRDM2, ABTB2, PSMD3, GUCY1B2, ZNF704, RECQL4, LOC148413, COL25A1, UQCC4,
MASP1, ZCCHC14, CCDC171, LOC100506571, ZNF692, CD99P1, RFTN2, SSR4P1, TSPEAR, PANX2, TEKT2, NPW, LSM10, PPFIA3, STK40, HSPH1, LEPROTL1, SSBP4, LRRC4C, MPHOSPH6, CHRNG, PPIEL, STK11IP, FLJ38379, NOS2,
FBN3, TADA2A, LSM2, RHOT2, RASL10B, CACNA1G, LINGO1, NPFF, TAF6L, URB2, ZNF444, CYP2A6, FAM187B, CBX2, SKIC2, GNB3, SPATA3, TERF1, KCNQ1OT1, ZCCHC13, OR2L13, NMRAL1, DMRTA1, SMG5, ZNF593,
LRFN5, ATP13A5, ZNF771, FLJ32154, THOP1, FAM47B, ADGRG2, SMARCC1, ZFTRAF1, KRABD4, ACOT7, TNFAIP6, BAHCC1, TSHZ3, AAMP, DYNC1LI2, CREBBP, NUCLEOLIN, PRC1, RAB28, MYL6B, LOC100507351, MYL10, TCERG1L, IQCC,
CHTF18, TBX5, SPG21, ITPA, RHOH, SPEM2, EIF2B4, PALM3, MAPK4, CYC1, SLC22A31, CFAP410, PGAM5, UBXN7, EFS, NPY1R, POLR1A, GRP, LCN1, SLAIN1, SLC5A8, UTP20, CROCC, SLCO5A1, KIAA1614,
ATRX, ZNF513, ALMS1, KIF4A, DNAL4, ZSWIM6, CRIPAK, NFYC, HUNK, ZFTA, PBDC1, SART3, YPEL5, ADM2, STX10, ARHGAP19, SH2B1, EFNB1, KIF1B, UQCR10, SCAND1, PTPRS, GMEB1, WDR33, GFOD3P,
SLC26A1, GSTA4, RRP1, AEN, MEIS1, CPNE6, RCOR1, AP4B1, ZBED1, ASIP, ZNF638, SCUBE1, ZC4H2, DRICH1, FOXP3, ZNF74, IMPDH1, PUF60, PRADC1, ZNF738, SLC19A1, MPDU1, WNK3, C21orf58, STXBP4,
PSMD4, ATAD2B, HNRNPH3, FBXO36, ILF3, GLG1, APCDD1, LHX5, PROK2, KANK3, ZNF669, SNRNP40, EEF1D, YJEFN3, MEX3D, ZC3H12B, HDAC10, NYX, CCT2, PROX1-AS1, LPAR4, BAZ1B, DIXDC1, RABL6, FOXE3,
HCG22, CDK20, PRR5L, SETD1B, IGLV9-49, LY96, TSPAN11, MAPK15, DUSP26, LOC100130548, HNRNPCL1, RNASEH1, TULP3, WDR74, DDX6, ZNF280C, TCF20, GPC2, IL17F, NSDHL, SZRD1, E2F3, PRM2, TBL3, FASN,
ANKS3, IDO1, MSC, ZCCHC17, POLE, TSNAXIP1, MBD3, ZNF587, CDHR2, HACD3, GJC2, ZNF8, ALX1, DCHS2, FAAP24, SBK1, TSR2, TSPYL5, SNAPIN, NOC2L, ADGRF3, CABP5, ASB6, REM1, PRR11,
CEP131, TEAD2, ZNF646, ARHGAP17, APRT, CSH2, HNRNPM, SDK1, SLC25A21, ACTG1, CTDP1, TRIM11, CCS, CDC34, DCAF12L2, UBE2O, LYG1, CCNJ, PWWP3B, FAM117B, SNORA61, CACNA1H, ALKBH4, CHRNE, C19orf44,
ACIN1, ANKRD26P3, KIT, KATNAL2, EBF3, HSD17B10, SPR, PES1, FGF11, PMVK, DDIAS, AHCTF1, CCND1, PARP1, FZD8, HOOK1, AMPD1, TMEM237, C6orf47, LMNB2, CASP16P, TMEM169, TNFSF13B, RSRC2, PSMB6,
SH3GL3

Low expression (439):
RGS22, ASTE1, ZPBP2, BPIFB2, CSMD2, ERLEC1, MAB21L2, HEATR4, FLJ32790, ASB12, EGFL6, LINC00410, MNX1, PPP1R21, LINC00520, PSG2, LOC100505918, MYH1, RAB3IL1, TGM5, GPR15, GRPR, LINC00102, CCL17, AP2B1,
TAS2R38, SH2D4B, IL2RG, ZSCAN9, CYP2C9, DTX3L, TRDC, GJB5, SPRR2A, CFAP276, GRHL3, C1RL, AP2A1, MS4A1, REG1CP, IL2RB, DTWD2, TCN1, TEDDM1, HRH4, TRIM14, PPP1R36, LTBP2, GABRG3, IFNA5,
CXXC5, SFTPA2, CD1B, SHFL, SPG11, PLCD1, FSCN3, C3orf18, EXD2, QNG1, TMED7, LRP10, ASB3, IL18RAP, ALDH3A1, TSACC, PDHX, VN1R2, SPRYD7, KCNC4, MANBA, ZC3HAV1, MAML2, FDCSP, WIPI1,
SLAMF6, SPEF2, MORN5, TBC1D10B, STPG2, C1RL-AS1, LOC100506319, NPHS2, POMK, SPAG16, ZSCAN12, FIZ1, PHYKPL, MICU1, GASK1A, ABCD2, OTP, BMAL1, TOB2, ATG3, CSNK1G2-AS1, GIMAP4, SLC30A1, LOC388942, LOC100287576,
N4BP2L1, CSGALNACT2, PRSS3, ADAM5, TXNDC2, DPPA5, ATE1, ZSCAN16, ANKRD37, LNPEP, ILK, QSER1, TDRD1, SERPINA2, SOS2, KGD4, ZFP36, MLH3, CLIC6, PTGER2, RPL10, GSTA1, SERPINA12, OR7A5, GYPB,
AKR1D1, PRSS12, ANAPC10, LOC339874, TMEM214, MICAL2, SEL1L, CDV3, NUCB1, ALOX12, SRPRA, SEC61A1, SHROOM1, ZNF628, ADCY6, FOLR2, KLRC4, BPIFA4P, SLC2A9, TLDC2, MMP3, PRTG, TMEM9B, DNAJC9-AS1, RAB7A,
SNX25, BCORP1, CMTM7, DNAJC5B, PPP1R14A, STX5, ASL, MINDY3, ADAD1, PRKN, LOC729506, FBXW11, ZNF619, OR1J2, CNDP1, TRIM21, RGS13, HIPK3, KIF5A, ATP6V1A, S100A12, ARFIP1, ERO1A, ASTN1, STKLD1,
LHFPL3, IL18R1, HSD3B1, NLRC5, IRF9, MOCOS, PHYHIPL, COL6A3, NOXRED1, GALNT15, CYP1A2, NFKBIZ, LILRB3, SNX6, LOC339298, LOC441025, PM20D1, TNFAIP3, SNX14, SNORC, TEX38, ZNF621, CREBRF, GDPD5, GSTK1,
USP29, UBA5, TBX19, ERLIN1, NCEH1, ADH1A, TOMM70, PHLDA2, CD34, EXT2, SYCP3, IL11, TOB1, CLXN, SETD5, PWRN2, REEP5, UBE2B, NHLRC2, SLA, MDN1, LIN28A, SCGB3A2, FNDC9, TSBP1,
CDH17, RPS6KA4, TAAR3P, IFNK, LOC100506725, DNAH12, BBIP1, CASP10, RABGGTA, CYB561, USP38, PDLIM1, LINC00467, OR1Q1, MXD1, RIMBP2, DNAJC24, GOLGB1, SLU7, CNR2, PRPH, CAPNS1, OR10A5, CCR9, LSM11,
CLMN, SLC35A3, PDZD8, HECTD3, TENT2, SP1, IL1A, SLC25A5-AS1, ATP2B2, GJA10, UBOX5, ACOD1, HSF5, RHOG, LOC400620, ADAM12, CLINT1, OR51I2, DOCK9, TRAPPC1, PHF19, AURKC, ACTMAP, CSNK1A1, LINC00309,
TREML1, GNA13, SERPINB11, NABP2, H2BC1, NLRX1, TNFSF15, NPAS4, PRKCE, ADCYAP1R1, CCDC158, MTLN, PANK3, GRIA1, MAP10, IRF2BP1, RIPK1, SERPINB8, PRKCSH, EGR1, TYW5, DMBX1, MIR31HG, DEFB132, HNRNPUL1,
PKM, MANEAL, MFAP3, GHSR, SUOX, EHD2, NOX1, STXBP5, STAG3L4, DHRS7, MAMSTR, MAFF, GNAO1, UCA1, KLC4, CYP4Z1, KIAA1328, TMTC1, ABTB3, ECHDC2, G6PC2, PIK3C2A, FOXR2, MS4A12, GLOD5,
OLFML1, KIAA1210, THRSP, RAB37, SLC46A2, TMEM87B, EPHA1, SLC35F5, CEP70, TSPYL1, RAET1E, NR1D2, PVRIG, NECTIN4, HACL1, ANO7, CDC20B, LOC100652931, MLANA, PIK3CB, SLC2A1, LOC100505609, NRIP1, GALC, ZC3H12A,
NCOA4, BMX, LOC100505658, ENC1, CDNF, NUAK2, GFRA1, QRICH2, PRCD, AGT, CPM, GATAD1, C17orf75, MYOF, KRTAP4-12, LOC100506691, IRF2, RASSF10, FMO9P, FAM161B, LOC284080, SLC34A2, FAM174A, PGLYRP4, TMEM108,
ADK, OR5I1, RAB5A, CCDC6, GBE1, EML3, DNAJC5G, KRT81, HOXA1, CSN3, GBF1, ENKUR, SHKBP1, GOLGA2P5, NUMB, UGT1A6, ENDOD1, BMPR1B, LOC100271832, EML2, ZNF19, PRKCA, DNASE1L1, SP140L, HNF1B,
FBXO4, SIRPB1, LDHAL6A, KRABD1-AS1, IRF1, ADGRF5, STAG3, PPARGC1A, TMCC1, TPP1, CARD10, SOX10, DOCK5, PIK3R4, MYO1E, ENTPD5, SMR3A, CRYBG3, GARIN2, SELE, DUSP10, LOC100049716, ANTKMT, SLC25A43, OPTN,
HERPUD2, GPI, HOXA5, NAPA, FXYD5, CRIPT, PPM1H, NDRG1, CFL1, MEP1B, PTPN18, NYAP2, KCNA3, BLTP1
